Organism: Danio rerio
Source: FishEnrichr library Phenotype GeneRIF
Set type: genes linked to the term through PubMed papers that mention both

Genes (12):
- cfap53 (cilia and flagella associated protein 53)
- gspt1l (G1 to S phase transition 1, like)
- irf8 (interferon regulatory factor 8)
- LOC101885606 (uncharacterized LOC101885606)
- rnf213a (ring finger protein 213a)
- rspo1 (R-spondin 1)
- spi1b (Spi-1 proto-oncogene b)
- svep1 (sushi, von Willebrand factor type A, EGF and pentraxin domain containing 1)
- vegfaa (vascular endothelial growth factor Aa)
- vegfc (vascular endothelial growth factor c)
- vegfd (vascular endothelial growth factor D)
- wnt16 (wingless-type MMTV integration site family, member 16)

Set: artery morphogenesis
